Organism: Drosophila melanogaster
Source: Gene Ontology annotations
Aspect: molecular function
Evidence codes: IDA direct assay; IEA electronic annotation

Genes annotated directly (1):
- G9a (G9a): enables, IDA PMID:16963494; IEA

GO term: histone H3K9 monomethyltransferase activity
Catalysis of the reaction: L-lysyl9-[histone H3] + S-adenosyl-L-methionine = H+ + N6-methyl-L-lysyl9-[histone H3] + S-adenosyl-L-homocysteine. This reaction is the addition of a methyl group to the unmethylated lysine residue at position 9 of histone H3, producing histone H3K9me.
Identifier: GO:0140948
Synonyms: histone H3K9 monomethylase activity; histone lysine N-monomethyltransferase activity (H3-K9 specific)
Parent terms: is a histone H3K9 methyltransferase activity
